protein C-terminal S-isoprenylcysteine carboxyl O-methyltransferase activity
Aspergillus nidulans FGSC A4, Gene Ontology annotations

Catalysis of the reaction: S-adenosyl-L-methionine + protein C-terminal S-farnesyl-L-cysteine = S-adenosyl-L-homocysteine + protein C-terminal S-farnesyl-L-cysteine methyl ester.

Identifier: GO:0004671
Synonyms: protein-S-isoprenylcysteine O-methyltransferase activity
Parent terms: is a protein C-terminal carboxyl O-methyltransferase activity; is a S-adenosylmethionine-dependent methyltransferase activity
Aspect: molecular function
Evidence codes: IBA biological aspect of ancestor; IEA electronic annotation

Genes annotated directly (1):
- ANIA_06162 (protein-S-isoprenylcysteine carboxyl O-methyltransferase): enables, IBA; IEA
